Organism: Macaca mulatta
Source: Gene Ontology annotations
Aspect: biological process
Evidence codes: IEA electronic annotation

Genes annotated directly (1):
- DARS2 (aspartyl-tRNA synthetase 2, mitochondrial): involved in, IEA

GO term: mitochondrial asparaginyl-tRNA aminoacylation
The process of coupling asparagine to asparaginyl-tRNA in a mitochondrion, catalyzed by asparaginyl-tRNA synthetase. In tRNA aminoacylation, the amino acid is first activated by linkage to AMP and then transferred to either the 2'- or the 3'-hydroxyl group of the 3'-adenosine residue of the tRNA.
Identifier: GO:0070145
Parent terms: is a asparaginyl-tRNA aminoacylation; is a tRNA aminoacylation for mitochondrial protein translation
